# Plaque, Atherosclerotic

Organism: Mus musculus
Source: Rat Genome Database disease ontology annotations
Evidence codes: IEP expression pattern; IMP mutant phenotype; ISO sequence orthology

Lesions formed within the walls of ARTERIES.

Genes annotated directly (31):
- Apoe (apolipoprotein E): ISO from CTD PMID:17438151
- Arg1 (arginase, liver): ameliorates, IEP PMID:28062499
- Bsg (basigin): ISO from CTD PMID:18647594
- Carmn (cardiac mesoderm enhancer-associated non-coding RNA): ameliorates, IMP PMID:34289702
- Ccl2 (C-C motif chemokine ligand 2): ameliorates, IEP PMID:28062499
- Cd36 (CD36 molecule): ameliorates, IEP PMID:28062499
- Cflar (CASP8 and FADD-like apoptosis regulator): ISO PMID:10623660
- Dll4 (delta like canonical Notch ligand 4): IEP PMID:22699504
- Ephx2 (epoxide hydrolase 2, cytoplasmic): susceptibility, ISO PMID:16545818
- Fabp4 (fatty acid binding protein 4, adipocyte): ameliorates, IEP PMID:28062499
- Fermt3 (fermitin family member 3): severity, ISO PMID:26188538
- Fgfr2 (fibroblast growth factor receptor 2): exacerbates, ISO PMID:24075588
- Igf1 (insulin-like growth factor 1): treatment, ISO PMID:17916769
- Il10 (interleukin 10): ameliorates, IEP PMID:28062499
- Il2 (interleukin 2): ameliorates, IEP PMID:28062499
- Il6 (interleukin 6): ameliorates, IEP PMID:28062499
- Itgb2 (integrin beta 2): ISO PMID:26188538
- Itgb3 (integrin beta 3): severity, ISO PMID:21353223
- Kcnn4 (potassium intermediate/small conductance calcium-activated channel, subfamily N, member 4): ameliorates, IMP PMID:28062499; IMP PMID:35149165
- Mir145a (microRNA 145a): disease progression, IEP PMID:30456333
- Mir222 (microRNA 222): ISO from CTD PMID:34862716
- Nr1h4 (nuclear receptor subfamily 1, group H, member 4): ISO from CTD PMID:30996006
- Nr1i2 (nuclear receptor subfamily 1, group I, member 2): ISO from CTD PMID:29425287
- Parp1 (poly (ADP-ribose) polymerase family, member 1): ISO from CTD PMID:18093987
- Pf4 (platelet factor 4): severity, ISO PMID:14652645
- Phactr1 (phosphatase and actin regulator 1): ISO PMID:31980275
- Ppargc1a (peroxisome proliferative activated receptor, gamma, coactivator 1 alpha): ameliorates, IEP PMID:28062499
- Sp1 (trans-acting transcription factor 1): ISO PMID:18258854
- Tlr2 (toll-like receptor 2): ISO PMID:23457721
- Tlr4 (toll-like receptor 4): ISO PMID:23457721
- Tnf (tumor necrosis factor): ameliorates, IEP PMID:28062499

Identifier: DOID:9000146
Synonyms: Arterial Fatty Streak; Arterial Fatty Streaks; Atheroma; Atheromas; Atheromatous Plaques; Atherosclerotic Plaques
Parent terms: is a Anatomical Pathological Conditions
